Pathway: Fructose galactose metabolism
Species: Mus musculus
Database: PANTHER Pathway, Enrichment Map gene sets
Identifier: P02744
Note: members projected from human orthologs

Genes (9):
Hk2 Aldoa Hkdc1 Khk Gale Galt Hk1 Aldoc Aldob
